microRNA set: protein auto-ADP-ribosylation (GO:0070213)
Species: Rattus norvegicus
Database: miEAA, GO Annotations indirect mature

microRNAs (2):
- rno-miR-7a-5p
- rno-miR-7b
